Dystonia
Homo sapiens, Human Protein Atlas

Genes (47):
SHQ1 GSX2 CIZ1 THAP1 GCH1 TOR1A MT-ND4 NR4A2 FITM2 SPR EIF2AK2 BCAP31 MT-ND6 ATP1A3 SLC6A3 KCTD17 PRKRA PNKD WARS2 TAF1 SLC30A10 ACTB TSPOAP1 KMT2B ATP5MC3
PRRT2 GNAL AOPEP SLC2A1 TIMM8A TMEM151A DRD5 ACBD6 TH PLA2G6 SGCE VPS16 SLC18A2 HPCA TUBB4A COL6A3 KCNN2 ANO3 NUP54 KCNA4 SLC39A14 MECR
